GO term: nuclear retinoic acid receptor binding
Species: Mus musculus
Database: Gene Ontology annotations
Description: Binding to a nuclear retinoic acid receptor, a ligand-regulated transcription factor belonging to the nuclear receptor superfamily.
Identifier: GO:0042974
Synonyms: RAR binding
Parent terms: is a nuclear receptor binding
Child terms with annotated genes: nuclear retinoid X receptor binding (23)
Aspect: molecular function
Evidence codes: IBA biological aspect of ancestor; IDA direct assay; IEA electronic annotation; IPI physical interaction; ISO sequence orthology; ISS sequence or structural similarity

Genes annotated directly (15):
- Asxl1 (ASXL transcriptional regulator 1): enables, IDA PMID:16606617
- Cnot1 (CCR4-NOT transcription complex, subunit 1): enables, ISS; IEA; ISO
- Ctbp2 (C-terminal binding protein 2): enables, IPI with Rxra (has input Rxra) PMID:23775127
- Hmga1 (high mobility group AT-hook 1): enables, ISS; ISO
- Lrif1 (ligand dependent nuclear receptor interacting factor 1): enables, IEA
- Med1 (mediator complex subunit 1): enables, IBA; IEA; ISO
- Med25 (mediator complex subunit 25): enables, IPI with Rara PMID:17641689; ISO
- Ncoa1 (nuclear receptor coactivator 1): enables, ISO; IEA
- Ncor1 (nuclear receptor co-repressor 1): enables, IDA PMID:8961273; ISO
- Nr0b2 (nuclear receptor subfamily 0, group B, member 2): enables, ISO; IEA
- Nrip1 (nuclear receptor interacting protein 1): enables, IPI with Rara PMID:10531331
- Nsd1 (nuclear receptor-binding SET-domain protein 1): enables, IPI with UniProtKB:P10276 PMID:9628876
- Prmt2 (protein arginine N-methyltransferase 2): enables, ISS; ISO
- Snw1 (SNW domain containing 1): enables, ISS; ISO
- Tacc1 (transforming, acidic coiled-coil containing protein 1): enables, IDA PMID:20078863; ISO

Genes annotated directly: enables, ISO (7):
- Actn4 (actinin alpha 4)
- Ncoa2 (nuclear receptor coactivator 2)
- Ncor2 (nuclear receptor co-repressor 2)
- Rxrb (retinoid X receptor beta)
- Ncoa6 (nuclear receptor coactivator 6)
- Pramel13 (PRAME like 13)
- Rxra (retinoid X receptor alpha)

Further genes annotated to more specific terms (12):
Fus Sumo2 Nr1h3 Rarb Nr1h2 Vdr Arid5a Nr1h4 Pparg Psmc3ip Rarg Uimc1
